# acute cystitis

Organism: Homo sapiens
Source: Harmonizome dataset DISEASES Text-mining Gene-Disease Association Evidence Scores
Set type: disease
Association: gene-disease associations from automated text-mining of biomedical literature
Measurement: association by text-mining

A cystitis characterized by a sudden onset or severe symptoms. (Human Disease Ontology, DOID_13148)

Genes (27):
HBP1 NPHS1 CXCR1 GRHL1 SH3BP5 SERPINA2 CASK HSF4 CXCL11 FBL CS FBLL1 IL1A GAL TAC1 LTA CXCL1 LCN2 B2M MIF CXCR3 CXCL9 KRT19 PPIG ADA
IL1B CXCL10
